IGLC6 (Homo sapiens): relations recorded in curated interaction databases

IGLC6 interacts with KPNA4 (IntAct) [PMID 22810585].
IGLC6 is in a complex with IGHA1 (IntAct) [PMID 14681455, 20176268]; IGHA2 (IntAct) [PMID 14681455, 20176268]; IGHD (IntAct) [PMID 14681455, 20176268]; IGHE (IntAct) [PMID 14681455, 20176268]; IGHG1 (IntAct) [PMID 14681455, 20176268]; IGHG2 (IntAct) [PMID 14681455, 20176268]; IGHG3 (IntAct) [PMID 14681455, 20176268]; IGHG4 (IntAct) [PMID 14681455, 20176268]; IGHM (IntAct) [PMID 14681455, 20176268].